# MAPK9

Organism: Homo sapiens
Source: Harmonizome dataset KEA Substrates of Kinases
Set type: kinase
Association: substrate-kinase associations from low-throughput or high-throughput phosphoproteomics data
Measurement: association by data aggregation

mitogen-activated protein kinase 9. The protein encoded by this gene is a member of the MAP kinase family. MAP kinases act as an integration point for multiple biochemical signals, and are involved in a wide variety of cellular processes such as proliferation, differentiation, transcription regulation and development. This kinase targets specific transcription factors, and thus mediates immediate-early gene expression in response to various cell stimuli. It is most closely related to MAPK8, both of which are involved in UV radiation induced apoptosis, thought to be related to the cytochrome c-mediated cell death pathway. This gene and MAPK8 are also known as c-Jun N-terminal kinases. This kinase blocks the ubiquitination of tumor suppressor p53, and thus it increases the stability of p53 in nonstressed cells. Studies of this gene's mouse counterpart suggest a key role in T-cell differentiation. Several alternatively spliced transcript variants encoding distinct isoforms have been reported. [provided by RefSeq, Sep 2008] (NCBI Entrez Gene Database, 5601)

Genes (147):
CAMK2D, RAPH1, ITSN1, PLEKHA6, RET, KIF22, FOSL2, MAPK8IP1, CDC16, GFPT1, XRN2, MAP2K2, PCYT1B, MYC, CCNL1, BAZ1B, CTTN, NFATC4, ZNF217, HMGA1, AMPH, CACNG2, MAPKAPK2, TOB1, ATF2,
CDC20, APP, USP24, JDP2, SLC6A4, NDEL1, PURB, ARHGAP12, ELK3, RFX1, ARID1A, PWP1, CLMN, STMN1, BCL2, TPPP, CRMP1, MARK2, AFF4, SRRM2, MAPKAPK5, NES, PPP1R1B, CNOT12, YWHAZ,
CDK13, MAPK8IP2, EEF2K, NFATC2, DDX23, PDX1, TAOK1, CDC25C, NUP210, CCND1, MAPK10, PLEC, PSEN1, FOS, FADD, RXRA, IFI16, HCLS1, LMNB1, MFN2, USP6NL, MARK1, CXADR, BICD2, CDC42,
ETS2, DBNL, NFIC, ADD1, DNMT1, SYN1, MAP2K4, H2AX, SYNPO, NEUROD1, MAP4, SRCIN1, PTPN7, ABLIM1, ID3, JUN, GYS1, NFATC3, RAPGEF6, BMAL1, RRN3, MCM2, TMPO, ADCY9, ARHGEF6,
APLP2, EPS15L1, GJA1, DCX, ADD2, PNISR, STAT3, CDK11A, FOXO4, MAPT, JADE3, ADAM17, H3-3B, SHC1, TCF20, RBM14, SYN3, PSMA5, TFAP4, H3-3A, SPTBN1, SEC24B, RPS3, SH3BP5, RPS6KB1,
TP53, MAPK8, HSF1, BCL2L1, KAT5, ELK1, CTNNB1, RSL1D1, SLBP, MAP4K4, CBX7, SLC9A1, ZYX, PAK1IP1, NR3C1, LCK, STAT4, KCTD15, MAP2K7, EIF3G, BCL2L11, PAK5

Link: http://www.ncbi.nlm.nih.gov/gene/5601
